Gene set: regulation of DNA replication (GO:0006275)
Species: Saccharomyces cerevisiae
Database: YeastEnrichr library GO Biological Process 2018
Set type: genes annotated to a Gene Ontology biological process

Genes (9):
- FOB1 (replication fork barrier binding protein FOB1)
- DOA4 (ubiquitin-specific protease DOA4)
- CLB6 (B-type cyclin CLB6)
- DCC1 (Dcc1p)
- CLB5 (B-type cyclin CLB5)
- DBF4 (protein serine/threonine kinase activating protein DBF4)
- DIA2 (DNA-binding SCF ubiquitin ligase subunit DIA2)
- SIR2 (NAD-dependent histone deacetylase SIR2)
- ECO1 (Eco1p)
